Set: GLOMERULAR FILTRATION RATE
Species: Homo sapiens
Database: Enrichr library GWAS Catalog 2025
Set type: genes mapped to variants associated with a trait
Resource: https://www.ebi.ac.uk/gwas

Genes (96):
ABCG2, ADAM28, AFG2B, AKAP7, ALMS1, AP4E1, AQP4, ARG1, ATOX1, BCAS1, BCAS3, CDK12, CELF1, CEMIP, CLDN14, COL4A2, CPS1, CUX2, DACH1, DCDC1, DGKH, DPEP1, DUSP9, ERBB4, FAM9A,
FAM9B, FAP, FGF5, GAB2, GATM, GCKR, HLA-DQA1, HLA-DRB1, IGF1R, IGF2, IGFBP5, IRX1, KNG1, KRR1, LRP2, MECOM, MED1, MICALL2, MPPED2, MRTFA, MYPN, NAT8, NFATC1, OLFM3, OR4A16,
OR4A5, PAX8, PDILT, PHLDA1, PHTF2, PIP5K1B, PRDM8, PRKAG2, PRRC2C, PSD4, PTPMT1, RAI14, RGS12, RGS14, RPS10-NUDT3, RRAGD, SACK1B, SALL1, SHROOM3, SIM1, SLC13A3, SLC15A2, SLC22A2, SLC34A1, SLC6A13,
SMAD7, SMIM29, SOX5, SPPL2A, SRARP, STC1, SUFU, SYN2, TFCP2L1, TFDP2, TMEM128, TNP1, TRPV4, TSPAN9, UBE2Q2, UMOD, UNCX, VEGFA, WDR72, ZBTB17, ZNF436
